# secretory granule lumen

Organism: Canis lupus familiaris
Source: Gene Ontology annotations
Aspect: cellular component
Evidence codes: IEA electronic annotation; ISS sequence or structural similarity

The volume enclosed by the membrane of a secretory granule.

Genes annotated directly (3):
- DBH (dopamine beta-hydroxylase): located in, IEA; ISS
- GRP (gastrin releasing peptide): located in, ISS
- PCSK1 (proprotein convertase subtilisin/kexin type 1): located in, IEA

Further genes annotated to more specific terms (4):
- GHRL (ghrelin and obestatin prepropeptide)
- PDYN (prodynorphin)
- PENK (proenkephalin)
- VPS13A (vacuolar protein sorting 13 homolog A)

Identifier: GO:0034774
Parent terms: is a cytoplasmic vesicle lumen; part of secretory granule
Child terms with annotated genes: chromaffin granule lumen (2); dense core granule lumen (4)
